Organism: Rattus norvegicus
Source: Gene Ontology annotations
Aspect: molecular function
Evidence codes: IBA biological aspect of ancestor; IEA electronic annotation; ISO sequence orthology; ISS sequence or structural similarity

Genes annotated directly (2):
- Alpl: enables, ISS; IEA; ISO
- Phospho1: enables, IBA; IEA; ISO

GO term: phosphocholine phosphatase activity
Catalysis of the reaction: phosphocholine + H2O = choline + phosphate.
Identifier: GO:0052731
Parent terms: is a phosphatase activity
